PFOCR Pathways 2023
Organism: Homo sapiens
Source: Enrichr
Each entry lists genes read from a pathway figure of a published paper.

PMC6395431 F1: OAT, ARG1, ORC1, ALDH18A1, ASL, OTC, SLC25A15
PMC3965173 F1: BAD, PTEN, PDK1, MTOR, EGFR
PMC3965270 F8: DAAM2, CDH2, WNT5A, GPC3, PITX2, NODAL
PMC3965409 F6: MYD88, TRIO, RAC1, CD14, TLR4
PMC3966314 F3: ZEB2, DTL, CDC7, DHFR, MCM3
PMC3967109 F2: APH1B, TMED10, MMP17, METTL2B, PITX3
PMC3967813 F2: CRKL, STAT1, STAT2, TYK2, JAK1, IFNAR2
PMC3969740 F2: STAT2, IRF3, IRF9, IRF7, TLR3
PMC3969803 F3: ACLY, SCD, LDHA, FASN, UCP3, UCP2, HK2
PMC3970201 F2: SRC, ENDOG, TNF, ATG7, MCL1, ATG12
PMC3970295 F4: FRAT1, APC, LRP6, LRP5, SOST
PMC7758911 F1: PAK2, CCL12, PLK3, CCL2, MTOR, EGFR, FOXO1
PMC3972679 F2: IAPP, BAD, NLRP3, BAX, BID
PMC4261510 F1: GSK3B, APC, TEF, LRP6, LRP5
PMC3973006 F8: ATF2, SMAD3, SMAD2, SMAD4, CSRP2
PMC3973216 F4: OPN3, ELF3, FGF9, F2R, KIF4A, PI3, RGS12, CDC42
PMC3973244 F7: SOCS3, MYD88, RNASEL, IRS1, IRF3, TLR4, TLR3
PMC3973444 F7: TSG101, CHMP2A, ISG15, CHMP5, CHMP6
PMC3973904 F1: SQLE, CNTNAP2, ABCA1, BDNF, APOE, HMGCR, CYP46A1, LDLR
PMC3974768 F8: MPP2, MPP3, CD86, MPP1, CD48
PMC3974856 F2: CXCL12, CD4, CXCR4, TLR9, VCAM1, CCR6, PDC
PMC3975402 F2: APAF1, BAD, BAX, FADD, BID
PMC4923163 F3: BDNF, GAB1, PTEN, GRB2, PDK1
PMC3975884 F1: SRC, EGF, RHEB, TSC2, TSC1, KRAS, MTOR, EGFR
PMC3976613 F2: UVRAG, RHEB, IGF1, TSC2, TSC1, RICTOR, MTOR
PMC3976810 F2: PCNA, IL10, MYC, BAX, CASP3, MPO
PMC3976840 F2: ACLY, FASN, SCAP, PTEN, ACACA
PMC3977821 F6: EDA, SDHD, SDHB, SDHC, SDHA
PMC3977891 F2: GSK3B, APC, SIRT1, MTOR, CAMKK2
PMC3978875 F6: ECM1, NPR2, CNP, NPR3, CSK
PMC3979117 F1: BAD, FAS, MDM4, SIRT1, BID, MDM2
PMC4453272 F2: LIMK1, RHEB, NF1, PTEN, AGO1, TSC2, TSC1, DSCAM
PMC7326080 F1: RELA, CYLD, SHARPIN, OTULIN, TRADD, TAB3, TRAF2, TAB2
PMC3928158 F1: CD74, ILK, CDH1, MYC, NOD2, CD46
PMC3980610 F1: RET, STAT3, E2F1, LIF, LIFR
PMC3980725 F1: INPP4B, EGF, IRS1, PTEN, EGFR
PMC3980740 F5: NOTCH3, ZEB1, SRC, IL6, STAT3
PMC3980848 F3: SOCS1, NCOR2, STAT1, BCL6, DROSHA, FOXP3
PMC3980897 F1: NRAS, SOST, HRAS, KRAS, ARAF, GRB2, EGFR
PMC3982501 F4: RASA1, PTEN, BRAF, GRB2, MTOR, MAP3K8, MDM2
